positive regulation of determination of dorsal identity (GO:2000017)
Homo sapiens, miEAA, GO Annotations indirect mature

microRNAs (32):
hsa-let-7b-5p, hsa-miR-1207-3p, hsa-miR-130a-3p, hsa-miR-130b-3p, hsa-miR-148a-3p, hsa-miR-148b-3p, hsa-miR-186-5p, hsa-miR-197-3p, hsa-miR-1972, hsa-miR-19b-3p, hsa-miR-26a-5p, hsa-miR-301a-3p, hsa-miR-301b-3p, hsa-miR-3133, hsa-miR-335-5p, hsa-miR-338-3p, hsa-miR-365a-3p, hsa-miR-3666, hsa-miR-384, hsa-miR-4295, hsa-miR-4310, hsa-miR-454-3p, hsa-miR-4638-3p, hsa-miR-4650-5p, hsa-miR-4671-3p,
hsa-miR-5197-3p, hsa-miR-5571-3p, hsa-miR-6080, hsa-miR-7157-5p, hsa-miR-7975, hsa-miR-7977, hsa-miR-95-5p
